# POU3F4 (POU class 3 homeobox 4)

Organism: Homo sapiens
Source: TFLink, small-scale evidence

Targets (1):
- GCG (glucagon): inferred by curator [TRRUST]; PMID 29087512, 21824252
